# Dwarfism (part 2 of 2)

Organism: Mus musculus
Source: Rat Genome Database disease ontology annotations
Evidence codes: IAGP association of genotype and phenotype; IEP expression pattern; IMP mutant phenotype; ISO sequence orthology

A genetic or pathological condition that is characterized by short stature and undersize. Abnormal skeletal growth usually results in an adult who is significantly below the average height.

Genes annotated directly, continued:
- Pign: ISO from ClinVar PMID:28492532
- Pigo: ISO from ClinVar PMID:25741868
- Pitx1: ISO from ClinVar PMID:25741868
- Pkd1: ISO from ClinVar PMID:11967008
- Pkp2: ISO from ClinVar PMID:15489853
- Plk4: ISO from CTD PMID:25344692
- Plvap: ISO from ClinVar PMID:25741868
- Pmp22: ISO from ClinVar PMID:10399754
- Pnkp: ISO from ClinVar PMID:20118933
- Pnpo: ISO from ClinVar PMID:17216302
- Poc1a: ISO from ClinVar PMID:25741868
- Poglut1: ISO from ClinVar PMID:28492532
- Pogz: ISO from ClinVar PMID:25533962
- Pold1: ISO from ClinVar PMID:25741868
- Polg: ISO from ClinVar PMID:11431686
- Polr3a: ISO from ClinVar PMID:25741868
- Polr3b: ISO from ClinVar PMID:22036171
- Pomc: ISO from ClinVar PMID:28492532
- Pou1f1: ISO from ClinVar PMID:15928241
- Pqbp1: ISO from ClinVar PMID:21267006
- Prkaca: ISO from ClinVar PMID:25741868
- Prkar1a: ISO from ClinVar PMID:21651393
- Prkg2: ISO PMID:15466490; ISO PMID:19149413
- Prmt7: ISO from ClinVar PMID:25741868
- Prmt9 (protein arginine methyltransferase 9): ISO from ClinVar PMID:25741868
- Prokr2: ISO from ClinVar PMID:20022991
- Prss12: ISO from ClinVar PMID:25741868
- Ptch1: ISO from ClinVar PMID:25637381
- Ptdss1 (phosphatidylserine synthase 1): ISO from ClinVar PMID:25741868
- Ptpn11: ISO from ClinVar PMID:11704759
- Puf60 (poly-U binding splicing factor 60): ISO from ClinVar PMID:18059478
- Pus7: ISO from ClinVar PMID:25741868
- Pycr1: ISO from ClinVar PMID:25741868
- Qrich1: ISO from ClinVar PMID:25741868
- Rab11a: ISO from ClinVar PMID:25741868
- Rad51: ISO from ClinVar PMID:25741868
- Raf1: ISO from ClinVar PMID:17603482
- Rag1: ISO from ClinVar PMID:11133745
- Rbbp5: ISO from ClinVar PMID:25741868
- Recql4: ISO from ClinVar PMID:25741868
- Rere: ISO from ClinVar PMID:25741868
- Rhox10 (reproductive homeobox 10): ISO from ClinVar PMID:11889216
- Rit1: ISO from ClinVar PMID:23791108
- Rlim: ISO from ClinVar PMID:25741868
- Rnaseh2a: ISO from ClinVar PMID:25741868
- Rnaseh2b: ISO from ClinVar PMID:16845400
- Rnf31: ISO from ClinVar PMID:28492532
- Robo1: ISO from ClinVar PMID:25410734
- Rogdi: ISO from ClinVar PMID:22424600
- Ror2: ISO from ClinVar PMID:10932186
- Rpain: ISO from ClinVar PMID:25741868
- Rpl13: ISO from ClinVar PMID:23956136
- Rps6ka3: ISO from ClinVar PMID:16199547
- Rras2: ISO from ClinVar PMID:17656362
- Rsph4a (radial spoke head 4 homolog A (Chlamydomonas)): ISO from ClinVar PMID:16199547
- Rspry1: ISO from ClinVar PMID:25741868
- Ryr3: ISO from ClinVar PMID:28492532
- Sacs: ISO from ClinVar PMID:18465152
- Sall1: ISO from ClinVar PMID:28492532
- Sars2: ISO from ClinVar PMID:25741868
- Satb2: ISO from ClinVar PMID:25356970
- Sbds: ISO from ClinVar PMID:12496757
- Scaper (S phase cyclin A-associated protein in the ER): ISO from ClinVar PMID:25741868
- Scn2a: ISO from ClinVar PMID:18414213
- Scn3a: ISO from ClinVar PMID:28492532
- Scn5a: ISO from ClinVar PMID:12106943
- Scnn1b: ISO from ClinVar PMID:25741868
- Scube3: ISO from ClinVar PMID:25741868
- Sdha: ISO from ClinVar PMID:28492532
- Septin9: ISO from ClinVar PMID:16186812
- Serpinf1: ISO from ClinVar PMID:21353196
- Set: ISO from ClinVar PMID:25741868
- Setbp1: ISO from ClinVar PMID:25741868
- Setd5: ISO from ClinVar PMID:25741868
- Shank3: ISO from ClinVar PMID:25188300
- Shoc2: ISO from ClinVar PMID:22670144
- Sin3a: ISO from ClinVar PMID:25741868; ISO from CTD PMID:27399968
- Slc25a12: ISO from ClinVar PMID:28492532
- Slc25a24 (solute carrier family 25 (mitochondrial carrier, phosphate carrier), member 24): ISO from ClinVar PMID:25741868
- Slc26a2: ISO from ClinVar PMID:25741868
- Slc26a3: ISO from ClinVar PMID:16199547
- Slc29a3: ISO from ClinVar PMID:18940313
- Slc2a1: ISO from ClinVar PMID:23280796
- Slc30a9: ISO from ClinVar PMID:25741868
- Slc35a2: ISO from ClinVar PMID:25741868
- Slc39a13 (solute carrier family 39 (metal ion transporter), member 13): ISO from ClinVar PMID:25741868
- Slc39a14: ISO from ClinVar PMID:25741868
- Slc6a1: ISO from ClinVar PMID:25865495
- Slc9a1: ISO from ClinVar PMID:28492532
- Slitrk4: ISO from ClinVar PMID:25741868
- Smarca2: ISO from ClinVar PMID:22366787
- Smarca4: ISO from ClinVar PMID:25741868
- Smarca5 (SNF2 related chromatin remodeling ATPase 5): ISO from ClinVar PMID:25741868
- Smarcal1 (SNF2 related chromatin remodeling ATPase like 1): ISO from ClinVar PMID:11799392
- Smc1a: ISO from ClinVar PMID:17273969
- Smpd1: ISO from ClinVar PMID:12369017
- Sncb: ISO from ClinVar PMID:15365127
- Snx14: ISO from ClinVar PMID:25439728
- Son: ISO from ClinVar PMID:25741868
- Sos1: ISO from ClinVar PMID:17143282
- Sox11: ISO from ClinVar PMID:25741868
- Sox5: ISO from ClinVar PMID:25741868
- Sox9: ISO from ClinVar PMID:25741868
- Spen: ISO from ClinVar PMID:25741868
- Spop: ISO from ClinVar PMID:25741868
- Sptan1: ISO from ClinVar PMID:25741868
- Srcap: ISO from ClinVar PMID:23621943
- Srrt: ISO from ClinVar PMID:25741868
- St3gal5: ISO from ClinVar PMID:28492532
- Stag1: ISO from ClinVar PMID:25741868
- Stag2 (STAG2 cohesin complex component): ISO from ClinVar PMID:28492532
- Stat3: ISO from ClinVar PMID:25741868
- Stk11 (serine/threonine kinase 11): ISO from ClinVar PMID:25741868
- Stt3a (STT3, subunit of the oligosaccharyltransferase complex, homolog A (S. cerevisiae)): ISO from ClinVar PMID:25741868
- Stxbp1: ISO from ClinVar PMID:18414213
- Surf1: ISO from ClinVar PMID:10443880
- Syn1: ISO from ClinVar PMID:25741868
- Szt2: ISO from ClinVar PMID:25741868
- Tab2: ISO from ClinVar PMID:25741868
- Tafazzin: ISO from ClinVar PMID:25741868
- Tanc2 (tetratricopeptide repeat, ankyrin repeat and coiled-coil containing 2): ISO from ClinVar PMID:25741868
- Tango2 (transport and golgi organization 2): ISO from ClinVar PMID:25741868
- Taok1: ISO from ClinVar PMID:25741868
- Tapt1: ISO from ClinVar PMID:25741868
- Tbce: ISO PMID:12389028
- Tbck: ISO from ClinVar PMID:25741868
- Tbx19: ISO from ClinVar PMID:25741868
- Tcf20: ISO from ClinVar PMID:25741868
- Tcf4: ISO from ClinVar PMID:16199547
- Tg: ISO PMID:10760744; ISO from CTD PMID:24582622 | treatment, ISO PMID:16365524
- Tgfb1: ISO from ClinVar PMID:10973241
- Tgfbi: ISO from ClinVar PMID:11923233
- Tgfbr2: ISO from ClinVar PMID:25741868
- Tgm1: ISO from ClinVar PMID:18948357
- Tlk2: ISO from ClinVar PMID:25741868
- Tlr9: ISO from ClinVar PMID:32641753
- Tmem184b: ISO from ClinVar PMID:25741868
- Tmem208: ISO from ClinVar PMID:25741868
- Tmem231: ISO from ClinVar PMID:25741868
- Tnfrsf1a: ISO from ClinVar PMID:25741868
- Tnxb: ISO from ClinVar PMID:25741868
- Togaram1: ISO from ClinVar PMID:32453716
- Tpm2: ISO from ClinVar PMID:22832343
- Traf7: ISO from ClinVar PMID:25741868
- Traip: ISO from CTD PMID:26595769
- Trappc11: ISO from ClinVar PMID:25741868
- Trappc9: ISO from ClinVar PMID:25741868
- Trim37: ISO PMID:10888877; ISO from ClinVar PMID:25741868
- Trio: ISO from ClinVar PMID:25741868
- Triobp: ISO from ClinVar PMID:24033266
- Trip11: ISO from ClinVar PMID:25741868
- Trnt1: ISO from ClinVar PMID:28492532
- Trp63: ISO from ClinVar PMID:25741868
- Trpc5: ISO from ClinVar PMID:25741868
- Trps1: ISO from ClinVar PMID:25741868
- Trpv4: ISO from ClinVar PMID:25741868
- Trrap: ISO from ClinVar PMID:25741868
- Tsc2: ISO from ClinVar PMID:25741868
- Tshr: ISO PMID:29507327
- Tspear: ISO from ClinVar PMID:24033266
- Ttbk1: ISO from ClinVar PMID:25741868
- Ttn: ISO from ClinVar PMID:17576681
- Tuba1a: ISO from ClinVar PMID:25741868
- Tuba1b: ISO from ClinVar PMID:25741868
- Tubb2b: ISO from ClinVar PMID:25741868
- Tubb3: ISO from ClinVar PMID:18414213
- Tubb4a: ISO from ClinVar PMID:24526230
- Tubb5: ISO from ClinVar PMID:25741868
- Uba2: ISO from ClinVar PMID:25741868
- Ube2a: ISO from ClinVar PMID:25741868
- Ube3b: ISO from ClinVar PMID:23687348
- Ush2a: ISO from ClinVar PMID:10729113
- Usp9x: ISO from ClinVar PMID:24607389
- Vars2: ISO from ClinVar PMID:12345
- Vdr: ISO PMID:24015038 | treatment, ISO PMID:26400282
- Vps13b: ISO from ClinVar PMID:15141358
- Wac: ISO from ClinVar PMID:25741868
- Wbp11: ISO from ClinVar PMID:25741868
- Wdr19: ISO from ClinVar PMID:23683095
- Wdr35: ISO from ClinVar PMID:25741868
- Wdr45: ISO from ClinVar PMID:27159028
- Wdr62: IMP PMID:24875059
- Wdr81: ISO from ClinVar PMID:25741868
- Wnt4: ISO from CTD PMID:17505543
- Wnt5a: ISO from ClinVar PMID:25741868
- Wwox: ISO PMID:17803050; ISO PMID:18676360; ISO PMID:19500159
- Xiap: ISO from ClinVar PMID:19398375
- Xpo1: ISO from ClinVar PMID:25741868
- Xrcc4: ISO from ClinVar PMID:25741868
- Yars1: ISO from ClinVar PMID:25741868
- Yars2: ISO from ClinVar PMID:25638461
- Ywhae: ISO from ClinVar PMID:25741868
- Zap70: ISO from ClinVar PMID:25741868
- Zbtb18 (zinc finger and BTB domain containing 18): ISO from ClinVar PMID:25741868
- Zbtb20: ISO from ClinVar PMID:25741868
- Zc4h2: ISO from ClinVar PMID:25741868
- Zdhhc15: ISO from ClinVar PMID:25741868
- Zfp292 (zinc finger protein 292): ISO from ClinVar PMID:25741868
- Zic2: ISO from ClinVar PMID:11285244
- Zmynd11: ISO from ClinVar PMID:25217958

Genes annotated directly: ISO from ClinVar (123):
Porcn, Zfp446, Edem3, Taf1, Usp51, Tubb2a, Col27a1, Nsun2, Dnah17, Mboat7, Clip1, Polr1a, Cacna1d, Fbrs, Tomm7, Dennd4b, Stat5b, Frmpd4, Rpl10, Nsd2, Tcof1, Plxna3, Pik3c2a, Rps23, Adgrb3,
Kmt5b, Phf8, Ank3, Shank1, Lins1, Ints1, Slc17a5, Ahdc1, Wdr6, Phf20, Tgfbr1, N4bp2l2, Zfc3h1, Fanca, Fitm2, Ccdc120, Arid2, Kpna4, Srpx, Pak3, Hcfc1, Obscn, Rbpj, Clgn, Nsmce2,
Grin2a, Wasf1, Hook3, Osbp, Usp45, Slc34a3, Myo7b, Nrp2, Runx1t1, mt-Atp6, Ophn1, Fgf18, Clic4, Plxna1, Spast, Tgds, Mta3, Hkdc1, Syne4, Gabre, Kat6a, Copb1, Bcl11a, Smc3, Foxa2,
Clcn4, Tti2, Med24, Slc7a8, Rasa3, Gpd1, Brd4, Vwce, Dvl3, Scaf1, Kcnd1, Msto1, Col3a1, Nprl3, Anks3, Piezo2, Mthfr, Itih6, Myt1l, Pax3, Ptpru, Scyl1, Slc38a3, Srebf2, Ammecr1,
Zfp449, Usp24, Tspan7, Lama1, Syt12, Bod1, Cpz, Pygb, Champ1, Oxa1l, Adar, Clcn5, Ubr4, Scn8a, Msl2, Myo9a, Cog4, Polr2e, Ddx11, Pdzrn3, Med23, Brpf1, Ros1

Further genes annotated to more specific terms (148):
- Adamts10 (ADAM metallopeptidase with thrombospondin type 1 motif 10)
- Adamtsl2 (ADAMTS-like 2)
- Adamtsl4 (ADAMTS-like 4)
- Adh5 (alcohol dehydrogenase 5 (class III), chi polypeptide)
- Adnp (activity-dependent neuroprotective protein)
- Arcn1 (archain 1)
- Arpc5 (actin related protein 2/3 complex, subunit 5)
- Atp5pd (ATP synthase peripheral stalk subunit d)
- Atr (ataxia telangiectasia and Rad3 related)
- B4galt7 (beta-1,4-galactosyltransferase 7)
- Bglap (bone gamma carboxyglutamate protein)
- Bmp2 (bone morphogenetic protein 2)
- Btk (Bruton agammaglobulinemia tyrosine kinase)
- Ccdc8 (coiled-coil domain containing 8)
- Cenpt (centromere protein T)
- Cep152 (centrosomal protein 152)
- Chn1 (chimerin 1)
- Cldn9 (claudin 9)
- Cnp (2',3'-cyclic nucleotide 3' phosphodiesterase)
- Cpap (centrosome assembly and centriole elongation protein)
- Cript (cysteine-rich PDZ-binding protein)
- Csgalnact1 (chondroitin sulfate N-acetylgalactosaminyltransferase 1)
- Cul7 (cullin 7)
- Cux2 (cut-like homeobox 2)
- Ddr2 (discoidin domain receptor family, member 2)
- Diaph1 (diaphanous related formin 1)
- Dlk1 (delta like non-canonical Notch ligand 1)
- Dna2 (DNA replication helicase/nuclease 2)
- Dnaaf4 (dynein axonemal assembly factor 4)
- Dph1 (diphthamide biosynthesis 1)
- Dph2 (DPH2 homolog)
- Dph5 (diphthamide biosynthesis 5)
- Duox2 (dual oxidase 2)
- Duoxa2 (dual oxidase maturation factor 2)
- Dym (dymeclin)
- Eef2 (eukaryotic translation elongation factor 2)
- Egr1 (early growth response 1)
- Ercc1 (excision repair cross-complementing rodent repair deficiency, complementation group 1)
- Ercc2 (excision repair cross-complementing rodent repair deficiency, complementation group 2)
- Ercc3 (excision repair cross-complementing rodent repair deficiency, complementation group 3)
- Ercc4 (excision repair cross-complementing rodent repair deficiency, complementation group 4)
- Ercc5 (excision repair cross-complementing rodent repair deficiency, complementation group 5)
- Ercc6l2 (excision repair cross-complementing rodent repair deficiency, complementation group 6 like 2)
- Ercc8 (excision repaiross-complementing rodent repair deficiency, complementation group 8)
- Esco2 (establishment of sister chromatid cohesion N-acetyltransferase 2)
- Exosc2 (exosome component 2)
- Ezh2 (enhancer of zeste 2 polycomb repressive complex 2 subunit)
- Fbxl3 (F-box and leucine-rich repeat protein 3)
- Flywch1 (FLYWCH-type zinc finger 1)
- Fos (Fos proto-oncogene, AP-1 transcription factor subunit)
- Foxe1 (forkhead box E1)
- Foxi1 (forkhead box I1)
- Foxp2 (forkhead box P2)
- Fto (FTO alpha-ketoglutarate dependent dioxygenase)
- G6pdx (glucose-6-phosphate dehydrogenase X-linked)
- Gata4 (GATA binding protein 4)
- Gdf5 (growth differentiation factor 5)
- Ghrh (growth hormone releasing hormone)
- Ghrhr (growth hormone releasing hormone receptor)
- Glis3 (GLIS family zinc finger 3)
- Gorab (golgin, RAB6-interacting)
- Grhl2 (grainyhead like transcription factor 2)
- Gzf1 (GDNF-inducible zinc finger protein 1)
- H19 (H19, imprinted maternally expressed transcript)
- H4c14 (H4 clustered histone 14)
- Hbb-b1 (hemoglobin, beta adult major chain)
- Hmga2 (high mobility group AT-hook 2)
- Hpca (hippocalcin)
- Hspg2 (perlecan (heparan sulfate proteoglycan 2))
- Igf2 (insulin-like growth factor 2)
- Igfals (insulin-like growth factor binding protein, acid labile subunit)
- Igsf1 (immunoglobulin superfamily, member 1)
- Inhbb (inhibin beta-B)
- Iqsec1 (IQ motif and Sec7 domain 1)
- Irs4 (insulin receptor substrate 4)
- Iyd (iodotyrosine deiodinase)
- Kcnj10 (potassium inwardly-rectifying channel, subfamily J, member 10)
- Lhx3 (LIM homeobox protein 3)
- Lrrc8c (leucine rich repeat containing 8 family, member C)
- Manf (mesencephalic astrocyte-derived neurotrophic factor)
- Matn3 (matrilin 3)
- Mdm2 (MDM2 proto-oncogene)
- Myh11 (myosin, heavy polypeptide 11, smooth muscle)
- Myh7 (myosin, heavy polypeptide 7, cardiac muscle, beta)
- Nde1 (nudE neurodevelopment protein 1)
- Nefh (neurofilament, heavy polypeptide)
- Nefl (neurofilament, light polypeptide)
- Nefm (neurofilament, medium polypeptide)
- Ngfr (nerve growth factor receptor (TNFR superfamily, member 16))
- Nkx2-1 (NK2 homeobox 1)
- Nkx2-5 (NK2 homeobox 5)
- Npc1 (NPC intracellular cholesterol transporter 1)
- Nppc (natriuretic peptide type C)
- Nsd1 (nuclear receptor-binding SET-domain protein 1)
- Obsl1 (obscurin-like 1)
- Otof (otoferlin)
- Pam16 (presequence translocase-asssociated motor 16)
- Pappa2 (pappalysin 2)
- Pax8 (paired box 8)
- Pcnt (pericentrin (kendrin))
- Plag1 (pleiomorphic adenoma gene 1)
- Pnpla6 (patatin-like phospholipase domain containing 6)
- Pnpla7 (patatin-like phospholipase domain containing 7)
- Polr3gl (polymerase (RNA) III (DNA directed) polypeptide G like)
- Polr3k (polymerase (RNA) III (DNA directed) polypeptide K)
- Pop1 (processing of precursor 1, ribonuclease P/MRP family, (S. cerevisiae))
- Ppargc1a (peroxisome proliferative activated receptor, gamma, coactivator 1 alpha)
- Ppp1r15b (protein phosphatase 1, regulatory subunit 15B)
- Prickle1 (prickle planar cell polarity protein 1)
- Prim1 (DNA primase, p49 subunit)
- Prps1 (phosphoribosyl pyrophosphate synthetase 1)
- Pthlh (parathyroid hormone-like peptide)
- Rab33b (RAB33B, member RAS oncogene family)
- Rbbp8 (retinoblastoma binding protein 8, endonuclease)
- Rmp64 (ribonuclease MRP subunit p64)
- Rmrp (RNA component of mitochondrial RNAase P)
- Rnpc3 (RNA-binding region (RNP1, RRM) containing 3)
- Rttn (rotatin)
- Runx2 (runt related transcription factor 2)
- Ryr2 (ryanodine receptor 2, cardiac)
- Sdr42e1 (short chain dehydrogenase/reductase family 42E, member 1)
- Shh (sonic hedgehog signaling molecule)
- Slc16a13 (solute carrier family 16 (monocarboxylic acid transporters), member 13)
- Slc26a4 (solute carrier family 26, member 4)
- Slc26a7 (solute carrier family 26, member 7)
- Slc5a5 (solute carrier family 5 (sodium iodide symporter), member 5)
- Slf2 (SMC5-SMC6 complex localization factor 2)
- Smc5 (structural maintenance of chromosomes 5)
- Sox3 (SRY (sex determining region Y)-box 3)
- Spag17 (sperm associated antigen 17)
- Spred2 (sprouty-related EVH1 domain containing 2)
- Tbl1x (transducin beta like 1 X-linked)
- Thra (thyroid hormone receptor alpha)
- Tkt (transketolase)
- Tnf (tumor necrosis factor)
- Tpo (thyroid peroxidase)
- Trhr (thyrotropin releasing hormone receptor)
- Trmt10a (tRNA methyltransferase 10A)
- Trpm3 (transient receptor potential cation channel, subfamily M, member 3)
- Tshb (thyroid stimulating hormone, beta subunit)
- Ttf1 (transcription termination factor, RNA polymerase I)
- Tubb1 (tubulin, beta 1 class VI)
- Wdr36 (WD repeat domain 36)
- Wdr44 (WD repeat domain 44)
- Wls (wntless WNT ligand secretion mediator)
- Xpa (xeroderma pigmentosum, complementation group A)
- Xylt1 (xylosyltransferase 1)
- Zfp711 (zinc finger protein 711)

Identifier: DOID:9007661
Synonyms: Nanism; short stature
Parent terms: is a bone development disease; is a endocrine system disease; is a genetic disease
Child terms with annotated genes: congenital hypothyroidism (63); mulibrey nanism (3); Weill-Marchesani syndrome (6); Boomerang dysplasia (1); rapadilino syndrome (1); 3-M syndrome (3); Robinow syndrome (10); Desbuquois dysplasia (2); fibrochondrogenesis (2); isolated growth hormone deficiency (20); Seckel syndrome 1 (3); Seckel syndrome 4 (1); Seckel syndrome 2 (2); Zaki syndrome (1); diphthamide deficiency syndrome (4); Watson syndrome (1); joint laxity, short stature, and myopia (1); otospondylomegaepiphyseal dysplasia, autosomal recessive (2); hypochondroplasia (1); Kniest dysplasia (1); acromesomelic dysplasia (8); Kenny-Caffey syndrome type 2 (2); anauxetic dysplasia (3); AMED syndrome (1); short stature, hearing loss, retinitis pigmentosa, and distinctive facies (1); intellectual developmental disorder with abnormal behavior, microcephaly, and short stature (1); Silverman-Handmaker type dyssegmental dysplasia (1); Dyggve-Melchior-Clausen disease (2); geroderma osteodysplasticum (1); Oliver-McFarlane syndrome (1); metatropic dysplasia (1); parastremmatic dwarfism (1); intellectual developmental disorder with short stature and behavioral abnormalities (1); Aarskog syndrome (1); De Sanctis-Cacchione syndrome (1); spondylometaepiphyseal dysplasia, short limb-hand type (1); spondylometaphyseal dysplasia Megarbane-Dagher-Melike type (1); Silver-Russell syndrome (10); diastrophic dysplasia (2); Cockayne syndrome (10); achondroplasia (19); Growth Hormone Insensitivity with Immune Dysregulation (2); SHORT STATURE, OLIGODONTIA, DYSMORPHIC FACIES, AND MOTOR DELAY (1); SHORT STATURE, MICROCEPHALY, AND ENDOCRINE DYSFUNCTION (1); Microcephalic Osteodysplastic Primordial Dwarfism (5); Growth Retardation, Developmental Delay, Coarse Facies, and Early Death (1); Short Limb Dwarfism Al Gazali Type (1); Microcephaly, Short Stature, and Polymicrogyria with or without Seizures (1); PRIMORDIAL DWARFISM-IMMUNODEFICIENCY-LIPODYSTROPHY SYNDROME (1); Lessel-Kubisch Syndrome (1); Atelosteogenesis Type 3 (1); Short Stature and Microcephaly with Genital Anomalies (1); Short Stature, Facial Dysmorphism, and Skeletal Anomalies with or without Cardiac Anomalies (2); SHORT STATURE WITH MICROCEPHALY AND DISTINCTIVE FACIES (1); Juberg-Hayward Syndrome (2); Tessadori-Bicknell-van Haaften neurodevelopmental syndrome 1 (1); INTELLECTUAL DEVELOPMENTAL DISORDER WITH SHORT STATURE, FACIAL ANOMALIES, AND SPEECH DEFECTS (1); SHORT STATURE-MICROGNATHIA SYNDROME (1); SHORT STATURE, DAUBER-ARGENTE TYPE (1); SKELETAL DYSPLASIA, MILD, WITH JOINT LAXITY AND ADVANCED BONE AGE (1)
